hereditary spastic paraplegia 10
Rattus norvegicus, Rat Genome Database disease ontology annotations

A hereditary spastic paraplegia that has material basis in mutation in the KIF5A gene on chromosome 12q13.

Identifier: DOID:0110763
Synonyms: autosomal dominant spastic paraplegia 10; autosomal dominant spastic paraplegia type 10; spastic paraplegia 10 with or without peripheral neuropathy; SPG10
Parent terms: is a autosomal dominant disease; is a hereditary spastic paraplegia
Evidence codes: ISO sequence orthology

Genes annotated directly (1):
- Kif5a (kinesin family member 5A): ISO from CTD; ISO from OMIM; ISO from ClinVar PMID:12355402; 7 more
